# Active Hyperemia

Organism: Homo sapiens
Source: Harmonizome dataset DisGeNET Gene-Phenotype Associations
Set type: phenotype
Association: gene-phenotype associations curated from genetic association studies
Measurement: genetic association by data aggregation from genome-wide association and other genetic association studies

Genes (13):
IL1B, ADCYAP1, BDKRB2, ADIPOQ, CAT, AGT, NOS2, PTGS2, LIPC, KNG1, ADRB1, TAC1, ADA

Link: https://www.disgenet.org/browser/0/1/0/C0333233
